microRNA set: triglyceride homeostasis (GO:0070328)
Species: Mus musculus
Database: miEAA, GO Annotations mature

microRNAs (5):
mmu-miR-122-5p, mmu-miR-208a-3p, mmu-miR-33-5p, mmu-miR-34a-5p, mmu-miR-379-5p
